Organism: Mus musculus
Source: Rat Genome Database disease ontology annotations
Evidence codes: IAGP association of genotype and phenotype; ISO sequence orthology

Genes annotated directly (6):
- Ankrd11 (ankyrin repeat domain 11): IAGP from MouseDO; ISO from CTD; ISO from OMIM; 3 more
- Col2a1 (collagen, type II, alpha 1): ISO from ClinVar PMID:25741868
- Kat6b (K(lysine) acetyltransferase 6B): ISO from ClinVar PMID:25741868
- Setd5 (SET domain containing 5): ISO from ClinVar
- Tbx1 (T-box 1): ISO from ClinVar
- Ttf2 (transcription termination factor, RNA polymerase II): ISO from ClinVar PMID:25741868

Disease: KBG syndrome
A syndrome that is characterized by short stature, moderate to severe degrees of mental retardation, developmental abnormalities of the limbs, bones of the spine (vertebrae), extremities, and/or underdevelopment of the bones of the skeleton.
Identifier: DOID:14780
Synonyms: KBGS; Short stature, characteristic facies, macrodontia, mental retardation, and skeletal anomalies
Parent terms: is a spinal disease; is a bone development disease; is a intellectual disability; is a syndrome; is a Facies; is a Multiple Abnormalities; is a Tooth Abnormalities
